Organism: Homo sapiens
Source: ChEA3, ARCHS4 co-expression library
Content: the 300 genes whose expression follows the factor's most closely across public RNA-seq samples

Co-expressed genes (300):
RGMB, EBF3, CNTN2, P2RX3, ST18, TUBB3, EBF1, TAGLN3, TUBA1A, DCC, NHLH1, TUBB2B, TULP3P1, FNDC5, KLHL35, SCHIP1, OR4G1P, CACNA2D1, NREP, CBLB, INA, ST8SIA2, CRMP1, ROBO3, ROBO1,
AUTS2, GNG2, MAP6, TMEFF1, FNBP1L, THSD7A, PHF21B, NKAIN1, RUFY3, PCBP4, IGFBPL1, CRABP1, NHLH2, ELAVL2, MLLT11, PTPRG, NCAM1, RBFOX2, DPYSL5, MAP1B, ELAVL3, OR10U1P, SLC17A6, DISP3, DRAXIN,
SRGAP3, GPC2, INSM1, ELAVL4, PKIA, PBX3, SCRT2, DPYSL4, TMEM169, BASP1, MEOX2, RHBDL3, ANKRD30BP3, MAP2, CHRNB4, DCLK2, ACBD3, CDON, LHX5, POU4F3, UNCX, PCDHGB6, NOVA1, MSANTD3-TMEFF1, DLL3,
PEG10, SDK1, CELF3, MYT1, SOX11, DACH1, SERTAD4, LRRC55, ASIC1, GRIA1, DPYSL3, TAC3, GFRA1, ZIC1, GSTA4, TCAF1, KIF1B, PIK3R3, STMN4, RUNX1T1, XKR7, STMN2, KIF5C, CNTFR, APIP,
RHBDF1P1, POU4F1, CBFA2T2, FZD3, JPT1, KALRN, RND3, PTPRS, FEZ1, POU4F2, ZNF536, TTC3, SBK1, NEFM, TRIM67, ZNF608, ZNF532, AFAP1, GDAP1L1, MAPK8, GREB1L, CEP170, KIAA0408, MDGA1, ATAT1,
HOXD12, HDAC2, REM2, CPLX4, POU3F3, ZNF618, STMN1, COL1A2, PXDNL, NKAIN4, PTN, RCOR2, TRIB2, ATCAY, FRMD4A, NOVA2, UCHL1, CHRNA3, POU3F4, MAP4K4, SEPTIN3, DDAH2, GNG3, MTCL3, AFDN,
ALMS1P1, DCHS1, GREM2, POU3F2, DKK2, HSDL1, ZC2HC1A, TCF12, KLF7, DCLK1, ZNF423, NSG2, KIDINS220, VN1R76P, GAP43, RNF10P1, KLC1, GRM2, MAGED4B, RCN2, STOX2, EYA2, DBN1, MN1, TENM4,
LHX9, CHD7, BARHL2, IL17RD, TPRXL, MAB21L1, TRIM36, SCRT1, DENND2A, KLHL13, ARL4D, OTP, SEMA6C, DYNC1I2, EN2, TUBB2A, KLHDC8A, AGPAT4, ARK2C, ANK2, NAV1, ABI2, MAP3K13, ADGRL3, MYEF2,
NRN1, MARCKSL1, ACTL6B, VANGL2, PCDHB2, PLPPR3, AKAP6, TMTC2, DOK5, BICD1, ARHGAP21, NLRP13, GDI1, RGMA, MEX3B, TLCD3B, PLXNA2, CELSR3, WSB1, TSPAN11, ZNF334, EPHA5, CDH2, TMEM163, SYT11,
TLE1, ADAMTS7, MORN4, KDM5B, FMN2, MAPK10, FZD1, IRX1, TUBB8P7, KLHL7, WEE2, SKOR1, NLRP4, UBL4B, ARL5AP1, NLRP9, JAKMIP2, KPNA7, ZNF840P, ACCSL, SGCB, ANKRD13B, LRRC49, CLASP2, TMEM200C,
SANBR, TMSB15A, PGAP1, KLHL1, TUBB8B, GDF9, ERC2, DNER, APC2, CRYBG3, NGRN, H3-3A, GPR173, PPM1L, CDK5R1, OOEP, LZTS1, DYNC1LI1, PTPRD, APBA2, ENOX1, LMO1, LRRN1, KIF3C, ZNF300,
EBLN1, NPAS3, NFASC, ACTL8, TUBB7P, NSG1, TMEM35A, YPEL1, SSBP3, TMSB10P2, SLC4A8, PBX1, UBE2E3, TRIM77, KRT8P2, RND2, LNPK, LUC7L, ONECUT2, THBS3, GRIN2D, ARMCX3, THSD7B, BRSK2, DPF3

Transcription factor: EBF2 (EBF transcription factor 2)
